Organism: Homo sapiens
Source: DSigDB
Evidence: approved drug, PubChem bioassay activity

Targets (3):
- CYP3A4 (cytochrome P450 family 3 subfamily A member 4): Potency 5.0119 uM
- POLK (DNA polymerase kappa): Potency 31.6228 uM
- TDP1 (tyrosyl-DNA phosphodiesterase 1): Potency 2.5929 uM; Potency 4.6109 uM

Compound: ACRISORCIN
